microRNA set: mir-606
Organism: Homo sapiens
Source: miEAA, miRBase Family precursor

microRNAs (1):
- hsa-mir-606
